Organism: Sus scrofa
Source: Gene Ontology annotations
Aspect: molecular function
Evidence codes: IEA electronic annotation

Genes annotated directly (2):
- AEN (apoptosis enhancing nuclease): enables, IEA
- TREX1: enables, IEA

Further genes annotated to more specific terms (45):
EXO5, A0A5G2QRS4, EXD2, NME7, PLD4, APEX2, A0A8W4F6J9, A0A5G2QYA5, A0A8W4FP87, A0A5G2QVR3, A0A8W4FDG2, DCLRE1A, MRE11, NME5, A0A5G2RD02, A0A8W4F6M0, RAD9A, A0A8W4FHZ5, A0A8W4FNM0, A0A8W4FLX7, A0A8W4FG25, ISG20, A0A8W4FBK5, A0A8W4FN76, NME1,
PLD3, EXO1, A0A8W4FPC2, A0A5G2R788, A0A8W4FAP3, MGME1, REXO2, DCLRE1B, TATDN1, POLD1, A0A8W4FG58, DCLRE1C, A0A5G2R5Q3, POLG, MEIOB, A0A5G2QJ65, POLE, NME8, A0A8W4FH15, APEX1

GO term: DNA exonuclease activity
Catalysis of the sequential cleavage of mononucleotides from a free 5' or 3' terminus of a DNA molecule.
Identifier: GO:0004529
Parent terms: is a exonuclease activity; is a DNA nuclease activity
Child terms with annotated genes: DNA exonuclease activity, producing 5'-phosphomonoesters (46)
